microRNA set: glutathione binding
Species: Mus musculus
Database: miEAA, miRPathDB GO Molecular function mature

microRNAs (1):
mmu-miR-694
